Organism: Mus musculus
Source: Gene Ontology annotations
Aspect: biological process
Evidence codes: IBA biological aspect of ancestor; IDA direct assay; IEA electronic annotation; IMP mutant phenotype; ISA sequence alignment; ISO sequence orthology; ISS sequence or structural similarity; NAS non-traceable author statement; TAS traceable author statement

Genes annotated directly (19):
- Asf1a (anti-silencing function 1A histone chaperone): acts upstream of or within, ISO | involved in, ISO
- Asf1b (anti-silencing function 1B histone chaperone): acts upstream of or within, IDA PMID:12842904
- H1f8 (H1.8 linker histone): acts upstream of or within, ISA PMID:11171391 | involved in, IEA
- H2al2a (H2A histone family member L2A): acts upstream of or within, IDA PMID:17261847 | involved in, ISS
- H2bc1 (H2B clustered histone 1): acts upstream of or within, IDA PMID:17261847 | involved in, IMP PMID:23884607; IEA; ISO
- H3f4 (H3.4 histone, cluster member): involved in, IBA; IEA; ISO
- H4c1 (H4 clustered histone 1): involved in, ISS; IBA
- Mcm2 (minichromosome maintenance complex component 2): acts upstream of or within, IDA PMID:11568184
- Nap1l1: involved in, IEA; IBA
- Nap1l2: involved in, IEA; IBA
- Nap1l3: involved in, IEA; IBA
- Nap1l4: involved in, IDA PMID:28366643; IEA; IBA; ISO
- Padi4 (peptidyl arginine deiminase, type IV): involved in, IMP PMID:24463520
- Smarca2 (SWI/SNF related BAF chromatin remodeling complex subunit ATPase 2): acts upstream of or within, TAS PMID:11163203 | involved in, IEA
- Smarca4 (SWI/SNF related, matrix associated, actin dependent regulator of chromatin, subfamily a, member 4): acts upstream of or within, TAS PMID:11163203 | involved in, IEA
- Smyd3 (SET and MYND domain containing 3): acts upstream of or within, IMP PMID:23752591
- Spty2d1 (SPT2 chromatin protein domain containing 1): involved in, ISS; IBA; IEA; ISO
- Ssrp1 (structure specific recognition protein 1): involved in, NAS PMID:21362547
- Supt16 (SPT16, facilitates chromatin remodeling subunit): involved in, NAS PMID:21362547

Genes annotated directly: involved in, ISO (7):
Anp32b, Daxx, Atrx, Nasp, Brd2, Baz1a, Pole3

Genes annotated directly: involved in, IEA; ISO (4):
- Chrac1 (chromatin accessibility complex 1)
- Npm1 (nucleophosmin 1)
- Rsf1 (remodeling and spacing factor 1)
- Smarca5 (SNF2 related chromatin remodeling ATPase 5)

Genes annotated directly: involved in, IEA (24):
- Nap1l5
- H1f1 (H1.1 linker histone, cluster member)
- Kat6b (K(lysine) acetyltransferase 6B)
- Hp1bp3 (heterochromatin protein 1, binding protein 3)
- H1f2 (H1.2 linker histone, cluster member)
- Set (SET nuclear proto-oncogene)
- Tspyl2 (TSPY-like 2)
- Macroh2a1 (macroH2A.1 histone)
- Kat6a (K(lysine) acetyltransferase 6A)
- Tspyl4 (TSPY-like 4)
- Shprh (SNF2 histone linker PHD RING helicase)
- H1f10 (H1.10 linker histone)
- H1f0 (H1.0 linker histone)
- Tspyl1 (testis-specific protein, Y-encoded-like 1)
- H2ab3 (H2A.B variant histone 3)
- Macroh2a2 (macroH2A.2 histone)
- H1f9 (H1.9 linker histone)
- H1f3 (H1.3 linker histone, cluster member)
- Tspyl5 (testis-specific protein, Y-encoded-like 5)
- H2ab1 (H2A.B variant histone 1)
- H1f4 (H1.4 linker histone, cluster member)
- H1f6 (H1.6 linker histone, cluster member)
- Tspyl3 (TSPY-like 3)
- H1f5 (H1.5 linker histone, cluster member)

Genes annotated directly: involved in, IBA (4):
- H3c13 (H3 clustered histone 13)
- Chaf1a
- Chaf1b
- H3c1 (H3 clustered histone 1)

Genes annotated directly: involved in, ISS; IEA; ISO (5):
- Dnajc9 (DnaJ heat shock protein family (Hsp40) member C9)
- Sox9 (SRY (sex determining region Y)-box 9)
- Grwd1 (glutamate-rich WD repeat containing 1)
- Sart3 (squamous cell carcinoma antigen recognized by T cells 3)
- Naa60 (N(alpha)-acetyltransferase 60, NatF catalytic subunit)

Complexes and other annotated entities (1):
- FACT complex: involved in, NAS PMID:21362547

GO term: nucleosome assembly
The aggregation, arrangement and bonding together of a nucleosome, the beadlike structural units of eukaryotic chromatin composed of histones and DNA.
Identifier: GO:0006334
Synonyms: nucleosome modeling
Parent terms: is a nucleosome organization; is a protein-DNA complex assembly; part of chromatin organization
